Organism: Homo sapiens
Source: Enrichr library PFOCR Pathways 2023
Set type: genes read from a pathway figure of a published paper
Resource: https://pfocr.wikipathways.org/

Genes (9):
- BDNF (brain derived neurotrophic factor)
- EGF (epidermal growth factor)
- EGFR (epidermal growth factor receptor)
- FADD (Fas associated via death domain)
- GAL (galanin and GMAP prepropeptide)
- GALR1 (galanin receptor 1)
- GALR2 (galanin receptor 2)
- GRB2 (growth factor receptor bound protein 2)
- MAK (male germ cell associated kinase)

Set: PMC7247003 F2
Study: PMC7247003
